Set: heart looping (GO:0001947)
Species: Danio rerio
Database: FishEnrichr library GO Biological Process 2018
Set type: genes annotated to a Gene Ontology biological process

Genes (51):
foxj1a, snx10a, ccdc40, tbx20, foxj1b, gsk3ba, smarca4a, tbxta, acvr1l, tbx16, pkp2, rbm24b, dhfr, kctd10, rbm24a, furina, sap30l, shha, cemip2, ndr2, tmsb4x, hand2, apc, ube2ia, spaw,
tbx2b, bbs1, noto, atoh8, vdra, dub, nkx2, dand5, vdrb, mgaa, foxh1, grk5l, dzip1, mical2b, chrd, bmpr1aa, pdlim7, bnip3lb, atp2a2a, rangrf, gsk3ab, foxn4, meis2b, ube2ib, cald1b,
bmp4
